# fatty acid omega-oxidation

Organism: Mus musculus
Source: Gene Ontology annotations
Aspect: biological process
Evidence codes: IDA direct assay; IEA electronic annotation; ISO sequence orthology; ISS sequence or structural similarity

A fatty acid oxidation process in which the methyl group at the end of the fatty acid molecule (the omega carbon) is first oxidized to a hydroxyl group, then to an oxo group, and finally to a carboxyl group. The long chain dicarboxylates derived from omega-oxidation then enter the beta-oxidation pathway for further degradation.

Genes annotated directly (6):
- Adh4 (alcohol dehydrogenase 4 (class II), pi polypeptide): involved in, IDA PMID:16081420; IEA; ISO
- Adh7 (alcohol dehydrogenase 7 (class IV), mu or sigma polypeptide): involved in, ISO
- Cyp4f15 (cytochrome P450, family 4, subfamily f, polypeptide 15): involved in, ISO
- Cyp4v3 (cytochrome P450, family 4, subfamily v, polypeptide 3): involved in, ISS; IEA; ISO
- Adh5 (alcohol dehydrogenase 5 (class III), chi polypeptide): involved in, ISS; IEA; ISO
- Cyp4f18 (cytochrome P450, family 4, subfamily f, polypeptide 18): involved in, ISO

Identifier: GO:0010430
Parent terms: is a fatty acid oxidation
